Transcription factor: ZNF516 (zinc finger protein 516)
Species: Homo sapiens
Database: ChEA3 tissue library, circulatory
Content: genes co-expressed with the factor in samples of this tissue

Co-expressed genes (300):
HS3ST3B1, GAN, TBC1D24, GSTO2, KIAA0513, SLC30A7, PXYLP1, ACSF3, ST8SIA1, AC000367.1, ZNF773, SLC29A4, ZC3HAV1L, ZNF284, TMEM120B, STRN3, GDAP2, RAD52, NOCT, MTR, ZNF462, FABP12P1, KB-1183D5.16, TTYH1, COG8,
ZNF395, TMEM41B, KIF5A, CEP43, SENP5, XRRA1, PCNX2, CHST12, C12orf60, RP11-10O17.1, TTC39CP1, FBXL17, PHACTR3, SPATA17, C1orf167, TMEM68, FAM171B, ZNF268, TMEM200C, SLC25A45, ZBTB8B, LDLRAD1, ZBTB3, RP11-359P18.5, GPR157,
RP11-687F6.4, SULT1A1, NAALADL2, SLC30A4, MORN1, RAB9AP4, YWHAEP4, PATJ, DUX4L20, DUX4L22, DUX4L23, DUX4L24, FAM218BP, FTH1P9, OR7E140P, RP11-244C20.2, RP11-392E22.3, TRBV6-9, RP11-776K3.1, IBA57, NABP1, TMEM33, ECT2L, TRIM72, CYP3A5,
PCDHGA1, LEAP2, FNIP1, USP17L27, USP17L28, USP17L29, USP17L30, ZNF333, RP5-1198O20.5, ZNF500, ANK3, MEIS1, TOR1AIP2, CPEB1, RP11-474L11.3, SCRG1, ANKRD42, FEM1A, PIGM, SLC16A4, LPIN3, PLEKHS1, RP11-484L7.1, ANKS4B, PER2,
PAN3, CFAP251, ONECUT3, AC002429.5, DCAF4L1, TMEM64, KLLN, MTHFD2P1, DR1, TMTC3, DMWD, CH17-38B12.4, JMJD7-PLA2G4B, IGHVII-31-1, OR5H8, RP1-81D8.6, BCDIN3D, PSPN, ARHGAP44, RP11-629F19.1, DUX4L21, PCDHB1, RP11-401N16.2, LUZP2, PDZD7,
UBTFL11, PRRT2, RP11-215H18.5, TCF24, MARCHF6, MEFV, RP3-347M6.3, CDKL1, PPIL6, FFAR2, ENPP1, CAMK2B, SLC3A1, DCLRE1C, CNEP1R1, OR6K4P, DUXAP7, AC016694.2, AC069157.1, AC105443.2, AC138517.5, AE000659.41, HNRNPDLP3, IGHV3-79, IGHVII-43-1D,
KRTAP19-9P, RABEPKP1, ROBO2P1, RP1-203C2.2, RP11-294C11.9, RP11-355I22.8, RP11-402P6.2, RP11-554D14.3, RP11-989E6.1, RPS26P24, VDAC1P9, HOMER2, AC073135.4, OR9Q1, A1BG, TPM4P1, RIC8B, OR51E2, INPP5F, GDF11, PLA2G4D, SENP7, MRLN, AC013470.8, ARHGEF26,
CACNA1E, NOVA1, PLAG1, ARID3A, PCDHGB8P, VN1R66P, AC009310.1, TBR1, ABHD18, AC007040.11, C10orf67, IFNL3P1, INTS3, RP11-113I24.1, AC013474.4, CA5A, EYA1, GRIK2, ZSCAN4, Z97634.3, FAM166AP10, IGHVII-30-1, KIR2DS1, IGKV3-7, RP11-135M8__A.1,
RP11-222O23.1, COX6B1P7, IGKV1D-22, MGAT2P2, SLC35F1, RP1-154J13.2, ZNF234, KAT7, G6PC2, SCUBE1, CICP27, PCDHGA8, ANKRD22, AC004386.3, ACTR3BP3, AF254982.2, GLUD1P9, HMGB1P25, HSFY4P, HSFY6P, KRT16P5, MEP1AP4, MTHFD2P2, OR8B6P, RP11-113D6.3,
RP11-1217F2.19, RP11-200A13.3, RP11-218D6.3, RP11-248E9.1, RP11-2L13.1, RP11-643N23.1, RP11-726G23.2, RP3-437C15.2, BCORP1, THRB, CTD-2369P2.10, HTATSF1P1, RP11-10F11.3, ACVR2B, FZD5, CTC-479C5.12, SOX11, ASIC2, FAM110D, DFFB, KLHDC7A, GGT6, CHST5, SLC39A9, NMD3,
RP11-613H2.2, TTPA, MYO3B, STK31, NPAS3, FRG2HP, TTC22, OR8D2, SLITRK2, MOCS3, LRRC4C, AC063979.1, AMER3, AC004386.4, AC091493.1, RP11-518K17.4, AC068135.1, DLGAP5P1, GEMIN8P3, KIR2DL5A, MRPS16P1, OR1AC1P, OR2AS1P, RP1-225L15.1, RPS19P6,
TRAPPC2P10, TRBV5-2, DPP6, KCNG4, KRT17P6, GRM3, GIPR, DUX4L10, DUX4L11, DUX4L12, DUX4L14, DUX4L15, POTEB2, RP11-390F10.3, RP11-439I14.3, RP11-654F3.1, RP11-767C4.1, TOMM22P6, TSPY20P, CIROZ, GCM1, ARX, RND2, EFCAB11, RP11-210L7.1
